Organism: Mus musculus
Source: Enrichr library JASPAR PWM Mouse 2025
Set type: genes with a predicted binding motif of a transcription factor near the promoter
Resource: https://jaspar.elixir.no/

Genes (2500):
A4gnt, Aadacl4, Aars2, Aatk, Abca1, Abcb9, Abcc10, Abcc5, Abcg5, Abhd14b, Abhd16b, Abitram, Abtb1, Acaa1a, Acadsb, Acan, Acap1, Acbd3, Ackr4, Acot1, Acot11, Acot12, Acot7, Acot9, Acp4,
Acsm4, Acta1, Actg1, Actr1a, Acy3, Adam20, Adam8, Adamts16, Adamts2, Adamts8, Adamtsl5, Adck5, Adcy4, Adcy5, Adcy8, Adcy9, Add2, Adgra1, Adgrf1, Adgrv1, ADH1B, Adh7, Adora1, Adora2b, Afap1l2,
Aff2, Aftph, Agbl2, Agbl3, Ago1, Ago3, Agxt, Ahcyl2, Ak5, Ak7, Ak8, Akap17a, Akap8l, Akna, Akr1b10, Akt1s1, Alcam, Aldh16a1, Aldh1a2, Aldh1l1, Aldh4a1, Aldh9a1, Alg5, Alkbh2, Alkbh5,
Alkbh6, Alkbh7, Allc, Alox12, Alox15, Alpk2, Alpk3, Alpl, ALPP, Als2cl, Alyref, Ambp, Amh, Amigo3, Ang, Angpt4, Ankra2, Ankrd1, Ankrd11, Ankrd13d, Ankrd16, Ankrd2, Ankrd27, Ankrd34a, Ankrd34b,
Ankrd39, Ankrd60, Anks4b, Ankzf1, Ano1, Ano4, Ano5, Ano8, Anp32a, Anp32b, Anp32e, Antxr2, Anxa5, ANXA8L1, Aoc1, Ap1ar, Ap1s1, Ap3b1, Ap3d1, Apaf1, Apcdd1, Aph1b, Apoc3, Apoh, Apol7a,
Apoo, Aqp5, Aqp7, Aqp9, Arap1, Arfgef3, Arfip1, Arhgap1, Arhgap10, Arhgap25, Arhgap30, Arhgap36, Arhgap42, Arhgap5, Arhgap9, Arhgdig, Arhgef10l, Arhgef28, Arhgef7, Ark2c, Arl2, Arl6, Arl5c, Arl6ip6, Armh4,
ARPC4-TTLL3, Arrdc4, Arsk, Art3, Artn, Arvcf, Asap1, Asb6, Asb7, Atf6b, Atg16l2, Atg2b, Atg4a, Atg9a, Atg9b, Atm, Atp11a, Atp1b2, Atp2b4, Atp4a, Atp5f1c, Atp5mc3, Atp5me, Atp5pf, Atp6v0b,
Atp6v1a, Atp6v1d, Atp8b1, Atp8b3, Atp9a, Atpsckmt, Atrip, Atxn10, Atxn2, Atxn2l, Atxn7, Auts2, Awat2, Axin2, Azin2, B3gnt8, B4galnt2, B9d2, Bacc1, Bace1, Baiap2, Bak1, Basp1, Batf, Batf2,
Bbs10, Bbs12, Bcam, Bcas3, Bcl2l1, Bcl2l15, Bcl3, Bcl7c, Bcor, Bdh2, Bdkrb2, Begain, Bend2, Bend4, Bend5, Bend7, Best1, Best2, Bex4, Bfsp2, Bglap, Bhlha15, Bhlhe40, Bicra, Bloc1s2,
Bloc1s3, Bltp1, Bmx, BOD1L1, Brca1, Brd1, Brd2, Brd8, Brwd3, Bsph1, Btbd17, Btbd19, Btbd6, Btc, Btg2, Btnl9, C1d, C1galt1c1, C1qbp, C1qc, C1qtnf1, C1s1, C2cd2, C2cd4c, C3,
Cabcoco1, Hpca, Cacna1h, Cacna2d3, Cacng6, Cadm4, Calcr, Calm3, CALML5, Calu, Camk1g, Camk2g, Camk2n1, Camkk2, Capn12, Capn9, Capsl, Cpb2, Card11, Carmil1, Casp9, Castor2, Catsper4, Catspere1, Catsperg2,
Cbln4, Cbr1, Cbx3, Cby1, Ccar2, Ccdc13, Ccdc149, Ccdc17, Ccdc177, Ccdc18, Ccdc185, Ccdc190, Ccdc194, Ccdc28a, Ccdc33, Ccdc42, Ccdc71l, Ccdc83, Ccdc88b, Ccdc93, Ccdc9b, Ccl19, CCL21, Ccl27a, Ccm2,
Ccna1, Ccni, Ccnjl, Ccnk, Ccrl2, Cct5, Cct7, Cd19, Cd209a, Cd209b, Cd300lf, Cd34, Cd40, Cd53, Cd59a, Cd6, Cd74, Cd79b, Cd82, Cd93, Cd99l2, Cdc20b, Cdc34, Cdc50a, Cdc5l,
Cdca4, Cdh13, Cdh17, Cdh22, Cdh4, Cdh5, Cdhr2, Cdip1, Cdk1, Cdk18, Cdk2ap1, Cdk5, Cdkl5, Cdkn2a, Cdsn, Ceacam19, CEACAM21, Cebpb, Cela3a, Celf1, Celf3, Cend1, Cenpt, Cep170b, Cep19,
Cep192, Cep295nl, Cers1, Ces1g, CES2, Ces4a, Cfap251, Cfap410, Cfap45, Cfap69, Cfap73, Cfap77, Cfb, Cfh, Cgref1, Ch25h, Chac1, Chad, Chadl, Champ1, Chchd2, Chchd4, Chd3, Chd6, Chek2,
Chia1, Chkb, Chmp1a, Chmp6, Chordc1, Chpt1, Chrm1, Chst9, Chuk, Ciao3, Cibar2, Cidec, Ciita, Cimap1b, Cimip4, Cirop, Ciroz, Cisd3, Cited4, Ciz1, Clasp2, Clca2, Cldn17, Cldn19, Cldn2,
Cldn3, CLDN34, Cldn5, Clec2d, CLEC4C, Clstn3, Cltc, Clu, Cmc1, Cmip, Cmklr1, Cmtm4, Cnfn, Cnga4, Cngb1, Cnih2, Cnih3, Cnksr2, Cnksr3, Cnmd, Cnot11, Cnot8, Cntn2, Cntn4, Cobll1,
Cog1, Col11a1, Col18a1, Col4a1, Col4a2, Col4a6, Col6a5, Comp, Comtd1, Copg2, Cops2, Cops3, Copz1, Corin, CORO7-PAM16, Cox11, Cox15, Cox18, Cox20, Coxfa4, Cpe, Cpeb1, Cplx1, Cpne1, Cpne2,
Cpt1a, Cpt1b, Cpxm2, Crabp2, Creb5, Crhr2, Cripto, Crk, Crlf1, Crocc, Crtac1, Crtap, Cryba4, Crybb2, Crybg2, Cryl1, Cryzl1, Csf2ra, Csf2rb, Csgalnact1, Csnk1a1, Csrnp1, Csrp1, Cst7, Csta1,
Ctcf, Ctdspl2, Cthrc1, Ctrb1, Ctsz, Cttnbp2, Cubn, Cuedc1, Cutc, Cux2, Cuzd1, Cwc22, Cxxc5, Cyb561, Cyb561d1, Cyba, Cybc1, Cyfip2, Cyp17a1, Ahrr, Cyp1a1, CYP2A7, CYP2J2, Cyp2w1, Cyp39a1, CYP3A5,
Cyp46a1, Cyp4b1, CYP4F12, CYP4F2, CYP4F8, Cyp4v3, Cyth1, Dagla, Dars1, Daxx, Dazl, Dbr1, Dcdc2c, Dclre1c, Dctn3, Ddi1, Ddr1, Ddx19a, Ddx3x, Ddx4, Ddx47, Decr1, Defa6, DEFB136, Degs2,
Dgat1, Dgki, Dgkk, Dglucy, Dhcr24, Dhcr7, Dhdds, Dhrs11, Dhx40, Dhx9, Diablo, Dido1, Diras1, Disp1, Dmap1, Dmbx1, Dmtf1, Dmxl2, Dnaaf1, Dnaaf3, Dnah2, Dnah6, Dnai4, Dnajb1, Dnajb8,
Dnajc13, Dnajc14, Dnajc3, Dnajc30, Dnajc5b, Dnajc5g, Dnali1, Dnase1, Dnase1l1, Dock1, Dok2, Dok5, Dok7, Dpcd, Dpep1, Dpep2, Dph1, Dph3, Dpp3, Dppa5a, Dpysl5, Dqx1, Drd2, Dsc3, Dse,
Dsg1a, Duox2, Dusp12, Dusp13a, Dusp2, Dusp22, Dusp29, Dusp5, Dusp8, Dvl1, Dynll1, Dynll2, Dynlrb1, DYNLT1, DYNLT2, Dynlt3, Eaf1, Ear3, Ebf4, Ebi3, Ecel1, Echdc3, Ect2l, Eef1a2, Eef1e1,
Efhd1, Efs, Egfl7, Egfl8, Egln3, Egr4, Ehhadh, Eif1ax, Eif2b2, Eif4e2, Eif4ebp1, Eif5a2, Elavl1, Elavl2, Elf5, Elfn1, Elovl6, Elp2, Emcn, Eml1, Eml3, Emp2, Emp3, Emsy, Emx1,
Eno4, Enoph1, Enthd1, Entpd4, Entr1, Hlf, Epb41, Epb41l2, Epb41l4b, Epha6, Ephb1, Ephb6, Epn1, Epn2, Epop, Epor, Epx, Erbb4, Erc1, Erg, Erich6b, Erlin1, Ermap, Ermard, Ern2,
ERVFRD-1, Esrp2, Esrra, Esrrg, Esyt1, Esyt3, Etnk2, Etv4, Evi5l, Evpl, Exoc3l, Exosc8, Extl3, F11r, F5, F8, Fabp5, Fabp6, Fads2, Fam110a, Fam111a, Fam120a, Fam131b, Fam13c, FAM156A,
Fam167b, Fam180a, Fam181a, Fam185a, Fam187b, Fam204a, FAM209B, Fam227a, Fam229a, Fam234a, FAM236B, Fam3d, Fam43b, Fam76b, Fam78a, Fam8a1, FAM90A19, FAM9B, Fasn, Fastk, Fat2, Faxc, Fbh1, Fbln7, Fbn2,
Fbxl7, Fbxl8, Fbxo11, Fbxo30, Fbxw20, Fbxw8, Fcho2, Fcmr, Fcna, Fem1b, Fem1c, Fev, Ffar1, Ffar2, Fgf11, Fgf15, Fgfr1, Fgfr2, Fgg, Fgr, Fhip2b, Figla, Fis1, Fkbp15, Flii,
Flot2, Flrt2, Fmn2, Fmnl1, Fmnl3, Fmod, Fnbp1, Fndc3b, Fndc5, Folh1, Foxf1, Foxi1, Foxl1, Foxn2, Foxo3, Foxo4, Foxo6, Foxred2, Fpr2, Frat1, Frs3, Fry, Frzb, Fstl4, Fundc2,
Fut4, Fxr1, Fxyd3, Fxyd7, Fyco1, Fzd9, Fzr1, G0s2, Gabre, Gal3st1, Galnt15, Galnt18, Galnt3, Galnt6, Galntl6, Galp, Galr3, Gamt, Gapdh, Gapdhs, Garin5b, Gast, Gatm, Gc, Gbgt1,
Gbp6, Gcfc2, Gcgr, Gcn1, Gdap1l1, Gdf3, Gdf9, Gdnf, Gdpd2, Gfi1, Gfi1b, Gfra2, Gfy, Gga2, Gga3, Ggt7, Gimap5, Gja3, Gja4, Gja8, Gjb3, Gjb5, Gjc2, Gkn1, Glipr1,
Glipr1l1, Glis2, Glp1r, Glrb, Glrx5, Glt8d1, Glyat, Glyr1, Cycs, Gmfb, Gmip, Gml, Gmppa, Gna11, Gna13, Gna15, Gnat1, Gnb2, Gng13, Gng4, Gng8, Gnl2, Gnpda1, Gnpda2, Gp1ba,
Gp1bb, Gpank1, Gpatch1, Gpatch11, Gpatch4, Gpc4, Gper1, Gpihbp1, Gpr137c, Gpr139, Gpr153, Gpr155, Gpr20, Gpr45, Gpr50, Gprc5a, Gprc5b, Gprc5c, Gps2, Gpsm1, Gramd1a, Grem1, Grid1, Grik5, Grina,
Grk1, Grk2, Grm2, Grtp1, Gsdma, Gsdmc, Gskip, Gsn, Gstm1, Gsto2, Gstp1, Gsx2, Gtf2h1, Gtf2i, Gtf3c1, Ngb, Gucy1a1, Gucy2d, Guk1, Gyg1, Gzmb, H1f0, H2ab2, H2ac4, H2al3,
H2bc13, H4C15, Hal, Hapstr2, Haus2, Haus8, Havcr1, Hax1, HBA2, Hbq1a, Hccs, Hcn2, Hcrt, Hcrtr1, Hcst, Hdac5, Hdlbp, Heatr6, Hecw1, Hecw2, Helz, Hepacam, Hes3, Hexd, Heyl,
Hgsnat, Hibadh, Hif1an, Hinfp, Hint1, Hip1r, Hipk1, Hivep2, Hivep3, HLA-DMB, HLA-DQB2, Hmcn2, Hmg20b, Hnf1a, Hnf4g, Hnrnpab, Hnrnpk, Homer2, Hook3, Hoxa3, Hoxa6, Hoxb5, Hoxc10, Hoxc4, Hoxc8,
Hps5, Hras, Hs1bp3, Hs2st1, Hs3st5, Hs3st6, Hs6st1, Hs6st2, Hsd17b14, Hsdl1, Hsp90aa1, Hsp90b1, Hspa12a, Hspa9, Hspb8, Hspbap1, Htr1f, Htr4, Htra3, Htra4, Hyal2, Hycc1, Ibtk, Iffo2, Ifi30,
Ifit3, Ifna7, Ifnl2, Ift27, Ift54, Igf2bp2, Igip, Iglon5, Igsf9, Ikbip, Ikbke, Ikzf1, Ikzf5, Il11ra1, Il12rb1, Il12rb2, Il17rc, Il2rb, Il31, Il6st, Ildr2, Impdh1, Impg2, Ino80d, Insl3,
Insr, Iqcb1, Iqcm, Iqgap1, Irag1, Irag2, Irf1, Irf2bpl, Irf5, Irgm1, Irs1, Irx1, Irx6, Ism1, Itga11, Itga2b, Itga8, Itgb1, Itih1, Itih4, Itpka, Itpr2, Ivns1abp, Josd2, Jpt2,
Jund, Jup, Kars1, Kat2a, Kat6a, Katnip, Kcna4, Kcnc2, Kcne1, Kcne3, Kcnf1, Kcnh3, Kcnh4, Kcnh8, Kcnip3, Kcnk9, Kcnn1, Kctd10, Kctd11, Kctd19, Kctd8, Kdelr2, Kdf1, Kdm2a, KHDC1L,
Khdc4, Khdrbs2, Khnyn, Khsrp, Kif20a, Kif20b, Kif3c, Kif5b, Kif7, Kin, KIR2DL4, Kiss1, Klc3, Klc4, Klf3, Klf9, Klhdc2, Klhdc8b, Klhl10, Klhl29, Klhl32, Klhl40, Klk1, Klk10, Klk11,
Klk6, Klk9, Kmt2a, Kmt2d, Kmt5c, Kpna6, Kremen2, Kri1, Krt18, Krt36, Krt5, Krt75, Krt8, KRTAP10-11, Krtap11-1, KRTAP13-3, Krtap29-1, Krtap3-1, Krtap4-1, KRTAP4-5, KRTAP5-11, Krtap5-2, Krtap7-1, Ky, L1td1,
L3mbtl2, Lad1, Lama1, Lama4, Lama5, Lamc3, Lamtor3, Lap3, Layn, Lck, Lctl, Ldah, Ldb2, Ldb3, Ldha, Ldhd, Ldlrad1, Ldlrad2, Ldlrap1, Lef1, Lefty1, Leng9, Lep, Leprot, Letm1,
Lfng, Lgals1, Lgals12, Lgi2, Lhfpl1, Lhfpl6, Lhfpl7, Lhx4, Lias, Liat1, LILRB5, Lime1, Lin28a, Lingo3, Lingo4, Lins1, Litaf, Lmnb2, Lmx1a, Lmx1b, Lnx2, LOC102724560, LOC107987479, Lonp1, Loxhd1,
Lpar1, Lpar3, Lpin2, Lrfn3, Lrig1, Lrp12, Lrp3, Lrpprc, Lrrc31, Lrrc32, Lrrc36, Lrrc38, Lrrc55, Lrrc56, Lrrc58, Lrrc74a, Lrrc8a, Lta, Ltbp3, LTO1, Luc7l2, Ly6d, Ly6h, Ly6l, LY75-CD302,
Lypd3, Lzic, Lzts3, Macf1, Mad2l1bp, Magea10, Mageb6-ps, Magi3, Malt1, Mamdc2, Mamdc4, Manbal, Maneal, Manf, Mansc1, Maob, Map1lc3a, Map3k15, Map3k21, Map4k2, Map7d3, Mapk1ip1l, Mapkap1, Mapkapk3, Marcks,
Marco, Masp1, Matcap1, Matn2, Matn4, Max, Maz, Mbd4, Mbd6, Mblac1, Mc2r, Mcf2l, Mcfd2, Mcm3, Mcm9, Mea1, Mecp2, Med15, Med18, Med26, Medag, Mef2a, Megf6, Megf9, Meis3,
Mesd, Metap1, Metap2, Mettl8, Mex3b, Mex3c, Mfge8, Mfhas1, Mfng, Mfsd2a, Mgme1, Mia3, Mib2, Mical2, Mical3, Midn, Mier1, Mier2, Mindy4, Mipep, Mis18a, MIURF, Mki67, Mlf2, Mllt1,
Mllt6, Mlph, Mlxipl, Mmab, Mmd2, Mmel1, Mmp17, Mmp2, Mmp24, Mob3c, Mocos, Mogat2, Mon1a, Morf4l2, Morn3, Mpg, Mpig6b, Mplkip, Mpnd, Mpo, Mpp2, Mpp4, Mpst, Mpv17l, Mpz,
Mpzl1, Mrgpre, Mrgprf, Mrgprx1, Mrpl36, Mrpl37, Mrpl38, Mrpl41, Mrpl47, Mrpl49, Mrps25, Mrps35, Mrps7, Mrtfa, MS4A6A, Msantd1, Msantd5, Msi1, Msl1, Msl2, Msln, Msra, Mss51, MT1X, Mt4,
Mta1, Mta3, Mag, Mterf1a, Mtrf1l, Mtss1, Mtss2, Mtus2, Mtx1, Mtx3, Muc5ac, Muc5b, Musk, Mvd, Mx1, Mybph, Mycn, Myef2, Myh13, Myh3, Myl2, Myo16, Myo1b, Myo1e, Myo5b,
Myo9b, Myom3, Myrf, N4bp1, N4bp3, Naaladl2, Nalcn, Nalf2, Nanos3, Napb, Napsa, Nat8, Nbea, Nbeal2, Nbr1, Ncapd3, Ncapg, Ncaph, Nckap5l, Ncmap, Ncoa1, Ncoa2, Ncoa3, Ncoa6, Ndor1,
Ndrg1, Ndrg2, Ndrg4, Ndufaf3, Ndufb4, Ndufb9, Ndufs4, Ndufs6, Nebl, Necab3, Neil2, Neu2, Neurl4, Neurog1, Nf2, Nfam1, Nfe2, Nfe2l2, Nfkb1, Nfkb2, Nfxl1, Nhlh1, Nhlrc1, Nhlrc3, Nhp2,
Nhsl2, Nid2, Nif3l1, Ninj1, Ninj2, Nipa1, Nipal3, Nkain2, Nkain4, Nkapd1, Nkx2-5, Nkx6-1, Nlgn2, Nlrp12, Nlrp1a, Nlrp3, Nlrp4e, Nlrp9b, Nme2, Nme3, Nme4, Nmnat1, Nmrk2, Nmur1, Nnt,
Nobox, Nod1, Nod2, Nol11, Nol4, Nop14, Noxa1, Npas1, Npas2, Npat, Nphp4, Nphs1, Nphs2, Npnt, Nprl3, Nr0b2, Nr1d1, Nr4a3, Nr5a1, Nrbf2, Nrbp2, Nrgn, Nrm, Nsd1, Nsf,
Nsg1, Nsmce2, Nt5dc1, Nt5m, Nthl1, Ntn3, Ntn4, Ntng2, Nudcd3, Nudt12, Nudt16, Nudt18, Nuf2, Numb, Nup107, Nup155, Nup37, Nup43, Nup58, Oas1b, Oat, Obp2b, Ocln, Ogfod3, Olah,
Oma1, Omp, Ophn1, Opn4, Or10a2, Or10a3, OR10AG1, Or10g6, Or10g9, Or10j5, Or10w1, Or11h6, Or11h7, OR13F1, Or13j1, OR14A2, OR1A2, OR1I1, Or1r1, Or1s2, OR2A1, Or2a14, Or2ag2, OR2AK2, Or2b6,
Or2d3, Or2h1, OR2T5, Or2w3, Or2y1, Or3a1, OR4A16, Or4b1, Or4c12, Or4c15, OR4C16, OR4C45, OR4X2, Or51b6, Or51q1, Or51s1, OR51V1, Or52a5, Or52r1, Or56a4, Or5al1, Or5an1, Or5b12, Or5b3, OR5F1,
OR5H15, OR5P2, OR5T2, Or6c1, Or6c6, Or6n2, OR7A17, OR7D4, OR7E24, OR7G2, OR7G3, Or8b12, Or8b4, OR8G5, Or8k3, Orai2, Orc6, Orm2, Os9, Osbpl2, Osbpl6, Osmr, Otol1, Oxnad1, P2rx2,
P2ry4, P3h3, P4ha2, P4ha3, Pabpc1l2b, Pacs1, Padi3, Pagr1a, Pald1, Palm, Pam16, Panx1, Panx2, Paox, Paqr3, Pard3b, Pard6b, Parpbp, Parvb, Pate4, Pax6, Pbld1, Pbx2, Pcdha4, Pcdhga5,
Pck2, Pcnx4, Pcolce2, Pcsk7, Pcyox1, Pdcd1, Pdcd2l, Pde3b, Pde4a, Pde6b, Pde8b, Pdgfb, Pdgfra, Pdia5, Pdlim2, Pdp2, Pdss2, Pdxdc1, Pdxk, Pdzd2, Pebp4, Peli2, Penk, Per3, Pex11a,
Pex5, Pfdn5, Pfkfb3, Pgcka1, Pgpep1l, Pgrmc1, Phactr1, Phactr4, Phc3, Phf10, Phf11, Phf14, Phf2, Phlda1, Phldb1, Phldb3, Pid1, Pierce1, Pigk, Pigu, Pigx, Pih1d2, Pik3c2a, Pik3r5, Pip4k2b,
Pip4k2c, Pip5k1b, Pip5kl1, Pitx1, Pkig, Pkn2, Pkp1, Pkp3, Pla2g12b, Pla2g6, Plagl2, Plaur, Plbd2, Plcb3, Plcd1, Pld2, Plec, Plekhb1, Plekhd1, Plekhf2, Plekhg2, Plekhg3, Plekhg6, Plekhm2, Plekho2,
Plin2, Plin4, Plk5, Pllp, Plpp2, Plpp7, Plppr3, Plppr4, Plscr3, Plxna3, Plxnb1, Plxnb3, Pm20d1, Pmepa1, PNMA6F, POC1B-GALNT4, Pofut1, Pola1, Pold1, Pold4, Poli, Polr1d, Rbp7, Polr2h, Polr3d,
Potefam1, Pou3f3, Pou5f1, Ppargc1b, Ppef2, Ppfia2, Ppfia3, Ppfia4, Ppil3, Ppm1b, Ppm1d, Ppp1r14b, Ppp1r18, Ppp1r1c, Ppp1r27, PPP1R2B, Ppp1r9b, Ppp2r2b, Ppp2r2c, Ppp3cb, Ppy, Praf2, Prag1, PRAMEF7, Prcc,
Prcd, Prdm14, Prdx3, Prdx5, Prickle1, Prickle4, Prkab1, Prkag2, Prkag3, Prkar1b, Prkar2b, Prkca, Prkcsh, Prkd2, Prkg2, Prkx, Prl, Prm3, Proc, Prom1, Prop1, Proser1, Prpf38a, Prpf4, Prpf40a,
Prph2, Prps2, Prr15l, Prr22, Prr36, Prrg1, Prrg3, Prss27, Prss54, Prss8, Cap1, Prxl2c, Psapl1, Psca, Psma3, Psmb11, Psme2, Psmf1, Psmg2, Psors1c2, Ptafr, Ptdss2, Pter, Ptf1a, Ptgds, Ptger1,
Ptger4, Ptges2, Pthlh, Ptk7, Ptov1, Ptp4a3, Ptpmt1, Ptpn13, Ptpn3, Ptpn6, Ptprj, Ptprt, Ptx4, Pura, Pvr, Pwwp2a, Pwwp3b, PWWP4, Pxdn, Qpct, Qrfp, Qrich1, Qrich2, R3hdml, Rab11a,
Rab11fip1, Rab11fip2, Rab27a, Rab31, Rab3gap2, Rab3il1, Rab43, Rab5a, Rab5c, Rabgap1, Rabgap1l, Rac2, Rad54l2, Radil, Rai1, Ramp1, Rapgef2, Rarg, Rasa2, Rasd2, Rasgef1b, Rasgef1c, Rasgrp1, Rasgrp2, Rassf7,
Rb1, Rbfox3, Rbm11, Rbm12b1, Rbm38, Rbm39, Rbms1, RBMY1D, Rc3h2, Rcan1, Rcan2, Rcbtb1, Rcc2, Rccd1, Rcn3, Rcor2, Rdh16, Rem2, Reps1, Retnlb, Retreg1, Rexo1, Rflna, Rflnb, Rgmb,
Rgs7, Rgs9bp, Rhbdl2, Rhobtb2, Rhod, Rilpl1, Rimbp2, Rimkla, Rims1, Rims2, Rims4, Rassf4, Rin3, Rinl, Ripor3, Rln3, Rnase1, Rnase4, Rnaseh1, Rnasel, Rnf112, Rnf138, Rnf144a, Rnf145, Rnf170,
Rnf182, Rnf19a, Rnf214, Rnf216, Rnf220, Rnf225, Rnf26, Rnf7, Rnf8, Rora, Rph3al, Rpl28, Rpl35, Rpl36, Rpl36a, Rpp25, Rprd1a, Rps14, Rps15, Rps6kb2, Rps6kc1, Rps6kl1, Rrad, Rrp9, Rskr,
RSPH3, Rspo2, Rspo4, Rtbdn, Rtca, Rtkn, Rtn3, Rubcnl, Rufy4, Rundc1, Rusc1, Rwdd2b, Ryr1, Ryr2, S100a1, S100a10, S100a13, S100a2, S100a9, S100b, Cabp1, S100g, S100pbp, Sac3d1, Sack1d, Sack1e,
Sack1h, Sacs, Sae1, Sall1, Samd4, Samd4b, Sapcd1, Sapcd2, Saxo1, Saxo4, Sbds, Scaf1, Scaper, Scarb1, Scart1, Sccpdh, SCGB1D1, Scn5a, Sco2, Scrg1, Scube2, Sdc1, Sdc4, Sde2, Sdhc,
Sdsl, Sec14l2, Sec14l3, Sec22a, Sec23a, Sec31b, Sec61a2, Sectm1b, Selenbp1, Selenof, Sema3b, Sema3f, Sema4b, Sema4c, Sema5a, Sema6a, Sema6b, Sephs2, Septin2, Septin7, SERHL2, SERPINA1, Serpina1f, SERPINA3, SERPINB1,
SERPINB3, Serpinb6a, Serpinb9, Serpinh1, Sertm1, Setd4, Setd7, Setdb1, Sfr1, Sfxn5, Sgk3, Sgms1, SGO2, Sgsm2, Sgta, Sh2b1, Sh2d1b1, Sh2d3c, Sh3bp1, Sh3glb1, Sh3glb2, Sh3pxd2a, Sh3rf3, Sh3tc1, Sh3tc2,
Shd, Shisa4, SIAH1, Siah2, Siglec1, Siglec15, Siglece, Sin3b, Sirpb1a, Sirt1, Six1, Skic3, Skor1, Slbp, Slc10a6, Slc10a7, Slc12a4, Slc13a3, Slc15a1, Slc16a12, Slc16a13, Slc16a3, Slc16a8, Slc16a9, Slc17a1,
Slc19a1, Slc19a2, Slc1a1, Slc20a2, Slc22a3, Slc22a4, Slc22a5, Slc22a7, Slc22a8, SLC22A9, Slc23a1, Slc24a1, Slc24a4, Slc25a15, Gda, Slc25a2, Slc25a21, Slc25a27, Slc25a36, Slc25a37, Slc26a1, Slc26a5, Slc26a9, Slc2a5, Slc2a7,
Slc2a8, Slc30a1, Slc33a1, Slc34a3, Slc35b2, Slc38a1, Slc38a3, Slc38a9, Slc39a14, Slc39a6, Slc40a1, Slc41a1, Slc44a2, Slc49a4, Slc4a1, Slc4a11, Slc4a1ap, Slc5a10, Slc5a5, Slc5a9, Slc60a1, SLC60A2, Slc68a1, Slc6a12, Slc6a17,
Slc6a20b, Slc7a6, Slc7a7, Slc7a8, Slc9a7, SLCO1A2, SLFN11, SLFN12L, Slit3, Slk, Slpi, Slx9, Smagp, Smarcd2, Smim1, Smim12, Smim19, Smim38, Smim43, Smim44, Smim5, Smpd4, Smtnl2, Smurf2, Snai3,
Snap47, Snapc5, Sned1, Snph, Snrnp27, Snrpa, Snrpd3, Sntg2, Snx14, Snx16, Snx18, Snx19, Snx22, Snx6, Snx8, Sobp, Socs1, Sort1, Sox10, Sox14, Sox3, Sp140, Sp7, Sp8, Spata17,
Spata18, Spata31h1, Spatc1, Spcs1, Spcs2, Spcs3, Spdef, Specc1l, Spem1, Spi1, Spib, SPIN2B, Spindoc, Spmap2, Spmip1, Spmip5, Spns1, Spo11, Spon2, Spop, Sppl2c, Spry4, Spsb2, Spsb4, Spty2d1,
Srbd1, Srrm4, Srsf6, Ssbp2, SSX4B, St14, St3gal3, St6gal2, St6galnac2, St6galnac5, Stab1, Stac, Stac2, Stag3, Stam, Stam2, Stap2, Stard5, STEAP1B, Stk24, Stk39, Stk4, Stk40, Stom, Ston1,
Stpg1, Strn3, Stx1b, Stx3, Stx4a, Stxbp4, Stxbp5l, Stxbp6, Styx, SULT1C3, Sult2a1, Sun5, Supt7l, Surf4, Susd4, Sybu, Sycn, Sycp2, Sycp3, Syn3, Sync, Syne3, Syngap1, Syngr1, Syngr4,
Syt12, Syt15, Syt2, Sytl4, Tac4, Tacr2, Tacr3, Tada3, Tafa3, Tafazzin, Tanc1, Tango2, Tank, Taok2, Tapbpl, Tars3, Tas1r2, Tas1r3, TAS2R10, TAS2R13, TAS2R14, Tasor2, Tatdn1, Tbata, Tbc1d17,
Tbc1d24, Tbc1d4, Tbcc, Tbk1, Tbl2, Tbpl2, Tbx6, Tbxa2r, Tcaf1, Tceanc2, Tcerg1, Tcf21, Tcf3, Tcf7l2, TCL1B, Tcof1, Tcp11, Tdrd7, Tead3, Tead4, Tecr, Tef, Tekt3, Tekt4, Tektip1,
Telo2, Polk, Tent5c, Terf1, Terf2ip, Tes, Tex13b, Tex19.1, Tex261, Tex29, Tex36, Tex38, Tex44, Tfap2a, Tfap2c, Tfeb, Tff2, Tff3, Tgfbr2, Tgif2, Thap4, Thra, Thsd4, Thsd7a, Tiam1,
Tiam2, Tifab, Timm13, Timm50, Timm9, Tinagl1, Tirap, Tjp3, Tk2, Tkfc, Tktl1, Tlcd3a, Tle3, Tlk1, Tll2, Tlr9, Tlx1, Tlx2, Tm7sf3, Tma16, Tmbim4, Tmbim6, Tmc2, Tmc4, Tmc8,
Tmed4, Tmem108, Tmem120a, Tmem125, Tmem130, Tmem132c, Tmem140, Tmem143, Tmem164, Tmem17, Tmem176b, Tmem178b, Tmem184a, Tmem184b, Tmem200a, Tmem203, Tmem208, Tmem222, Tmem223, Tmem229b, Tmem239, Tmem247, Tmem259, Tmem263, Tmem38a,
Tmem40, Tmem45a, Tmem47, Tmem82, Tmem86b, Tmem95, Tmie, Tmprss2, Tmt1a, Tnfaip3, Tnfrsf14, Tnfrsf25, Tnfrsf8, Tnfsf14, Tnk1, Tnnc1, Tnnc2, Tnni1, Tnni2, Tnni3, Tnpo3, Tnrc6c, Tns3, Tomm34, Tomm40l,
Top1mt, Top2b, Top3a, Tpcn1, Tpi1, Tpm3, Tppp3, Trabd2b, Traf1, Traip, Trank1, Trappc10, Trappc14, Trappc6a, Trappc6b, Treml1, Trerf1, Trim15, Trim43b, Trim46, Trim5, Trip12, Trmt2b, Trnau1ap, Trnp1,
Trpc4ap, Trpm2, Trpm4, Tsc2, Tsku, Tspan9, Tsr1, TSSK1B, Tssk3, Tstd1, Ttc12, Ttc21b, Ttc34, Ttc39b, Ttf2, Ttyh1, Tub, Tubb2b, Tubgcp2, Tubgcp6, Tulp3, Tulp4, Tut7, Twist1, Txlna,
Txn2, Txndc17, Tysnd1, Uap1l1, Ubap2, Ube2f, Ube2q1, Ube2s, Ube2v1, Ube3b, Ubl4a, Ubn1, Ubqln4, Ubr1, Ubtd1, Uckl1, Ugcg, Ugdh, UGT1A3, Ugt1a6a, Ugt1a7c, Ugt3a2, Umodl1, Unc13c, Unc13d,
Unc5b, Unc5cl, Unc5d, Unc93a, Ung, Uqcc1, Uqcrfs1, Usp25, Usp3, Usp46, Usp6nl, Ust, Utp15, Utrn, Uvrag, Vamp5, Vamp8, Vangl2, Vapa, Vars1, Vdac2, Vegfb, Vegfc, Vgll1, Vgll2,
Vgll4, Vil1, Vldlr, VN1R4, VN1R5, Vps26b, Vps28, Vps35, Vps39, Vps53, Vps72, Vrk3, Vrtn, Vsig1, Vsig10, Vsig8, Vti1b, Vwc2, Wars2, WASHC2C, Washc5, Wdcp, Wdfy3, Wdr46, Wdr54,
Wdr6, Wdr62, Wdr75, Wdr86, Wdr93, Wee1, Wfdc2, Wfikkn2, Wiz, Wnk1, Wnk4, Wnt11, Wnt3a, Wnt5a, Wnt7b, Wnt8a, Wnt8b, Wrn, Wt1, Xaf1, Xpnpep2, Xpo5, Xpo6, Xpo7, Yaf2,
Yars1, Ybey, Ykt6, Ypel2, Zbp1, Zbtb14, Zbtb21, Zbtb26, Zbtb37, Zbtb4, Zbtb40, Zbtb42, Zbtb44, Zbtb46, Zbtb6, Zbtb7b, Zc3h12a, Zcchc13, Zdhhc11, Zdhhc12, Zdhhc17, Zdhhc7, Zfand1, Zfand3, Zfand6,
Zfp143, Zfp185, Zfp260, Zfp263, Zfp280c, Zfp367, Zfp385b, Zfp407, Zfp451, Zfp511, Zfp523, Zfp641, Zfp687, Zfp697, Zfp703, Zfp740, Zfp771, Zfpm1, Zfta, Zglp1, Zhx1, Zic3, Zmym2, Zmym3, Zmym4,
ZNF233, ZNF280B, ZNF334, ZNF34, ZNF345, ZNF395, ZNF420, ZNF429, ZNF446, ZNF566, ZNF724, ZNF747, ZNF777, ZNF780A, ZNF845, ZNF892, Zp2, Zp4-ps, Zranb2, Sp2, Zswim6, Zzz3

Gene set: EBF2
